GO term: homotypic cell-cell adhesion
Species: Rattus norvegicus
Database: Gene Ontology annotations
Description: The attachment of a cell to a second cell of the identical type via adhesion molecules.
Identifier: GO:0034109
Parent terms: is a cell-cell adhesion
Child terms with annotated genes: platelet aggregation (38); cardiac muscle cell-cardiac muscle cell adhesion (7); intermicrovillar adhesion (2)
Aspect: biological process
Evidence codes: IBA biological aspect of ancestor; IEA electronic annotation; ISO sequence orthology; ISS sequence or structural similarity

Genes annotated directly (5):
- Cxadr (CXADR cell adhesion molecule): involved in, ISS; IBA; ISO
- Megf10 (multiple EGF-like domains 10): involved in, IEA; ISO
- Megf11 (multiple EGF-like-domains 11): involved in, ISO
- Mip (major intrinsic protein of lens fiber): involved in, ISS; IEA; ISO
- Tjp2 (tight junction protein 2): involved in, ISO

Genes annotated directly: acts upstream of or within, ISO (6):
- Cd24 (CD24 molecule)
- Cd99 (CD99 molecule (Xg blood group))
- Cd99l2 (CD99 molecule-like 2)
- L1cam (L1 cell adhesion molecule)
- Ncam1 (neural cell adhesion molecule 1)
- Ptpru (protein tyrosine phosphatase, receptor type, U)

Further genes annotated to more specific terms (46):
Dsc2, Entpd1, Stxbp1, Rap2b, Ubash3b, Ppial4d, Pdia3, Pdia6, Ctnna3, Dsp, Pkp2, Pdgfra, Pip5k1c, P2ry12, Gata1, Slc6a4, Cdhr5, Slc7a11, Fermt3, Ppia, Pdia4, Fgb, Ptpn6, Tubb1, Pdia2,
Tspan9, Plek, Cfh, Wnt3a, Gla, Fga, Tyro3, Stxbp3, Pear1, F2rl3, Cdhr2, Tspan32, Bloc1s4, Dsg2, Jup, Gnas, Fgg, Mmrn1, Gp6, Itgb3, Comp
